Organism: Saccharomyces cerevisiae S288C
Source: Saccharomyces Genome Database phenotype annotations

Genes whose perturbation gives this phenotype (1):
- ZRT3 (Zn(2+) transporter ZRT3): null, classical genetics, ∼90% reduction in mevalonate production relative to the wt control; rescued by supplementation with  PMID:39498316

Phenotype: chemical compound accumulation: decreased (mevalonate)
Parent terms: is a chemical compound accumulation: decreased
